Gene list: decreased circulating adrenocorticotropin level
Species: Mus musculus (genes given as human orthologs)
Database: Harmonizome dataset MPO Gene-Phenotype Associations
Description: decreased concentration in the blood of the pituitary hormone that stimulates the secretion of adrenal cortical steroids and induces growth of the adrenal cortex (Mammalian Phenotype Ontology, MP_0002664)
Link: http://www.informatics.jax.org/searches/Phat.cgi?id=MP:0002664
Set type: phenotype
Association: gene-phenotype associations from phenotyping studies of knockout mice
Measurement: association by various assays depending on phenotype

Genes (11):
- PTGER1 (prostaglandin E receptor 1)
- AVPR1B (arginine vasopressin receptor 1B)
- NTRK2 (neurotrophic receptor tyrosine kinase 2)
- LIF (LIF interleukin 6 family cytokine)
- CPE (carboxypeptidase E)
- NR3C1 (nuclear receptor subfamily 3 group C member 1)
- DDX20 (DEAD-box helicase 20)
- TBX19 (T-box transcription factor 19)
- PDE8B (phosphodiesterase 8B)
- POMC (proopiomelanocortin)
- PTGER3 (prostaglandin E receptor 3)
